Organism: Homo sapiens
Source: miEAA, miRTarBase mature

microRNAs (2):
hsa-miR-26b-5p hsa-miR-335-5p

microRNA set: BCHE
